Transcription factor: ZFX (zinc finger protein X-linked) (part 3 of 3)
Species: Homo sapiens
Database: UniBind robust binding sites
Method: ChIP-seq peaks with a well-placed motif match, within 1000 bases of a transcription start site; from most of the collection's experiments

Genes with a site, most supported first, continued:
KATNIP, GTF3C1, AC133550.3, QPRT, SPN, C16orf54, AC009133.3, AC009133.4, ENSG00000238045, KCTD13, ENSG00000247735, HIRIP3, INO80E, LOC112694756, ENSG00000261416, DCTPP1, AC002310.2, PRR14, RNF40, CFAP119, ZNF668, ZNF646, BCKDK, ARMC5, AC026471.1,
RUSF1, RUSF1-DT, SHCBP1, CYLD, CYLD-AS1, MIR3181, AC009166.1, CHD9, RPGRIP1L, FTO, IRX5, MT1X, ENSG00000259827, AC009090.3, CCL22, CIAPIN1, COQ9, POLR2C, KATNB1, ENSG00000288753, KIFC3, CFAP20, ENSG00000260927, GINS3, AC009118.2,
CNOT1, PDP2, CIAO2B, CES2, CBFB, E2F4, ZDHHC1, ACD, PARD6A, ENKD1, C16orf86, THAP11, EDC4, PSMB10, ENSG00000261884, DPEP2, DUS2, DDX28, NFATC3, SLC7A6OS, PRMT7, TANGO6, UTP4, CHTF8, DERPC,
PDF, AC012184.1, MTSS2, HYDIN, ENSG00000261348, ZNF23, ENSG00000247324, PHLPP2, AC009097.4, AP1G1, ATXN1L, ZNF821, MLKL, TMEM231, AC025287.2, DYNLRB2, ENSG00000259867, ATMIN, ENSG00000260213, GCSH, ENSG00000260643, ENSG00000284512, AC099524.1, ENSG00000289733, MPHOSPH6,
ENSG00000261029, MLYCD, MEAK7, KLHL36, ZDHHC7, KIAA0513, ENSG00000289551, GSE1, GINS2, MTHFSD, FLJ30679, FOXL1, ENSG00000289423, FBXO31, ENSG00000260498, RNF166, CTU2, CBFA2T3, VPS9D1, ZNF276, CENPBD1P, AFG3L1P, DRC4, LIAT1, LOC105371430,
VPS53, TLCD3A, GLOD4, MRM3, CRK, INPP5K, PITPNA-AS1, AC090617.3, OVCA2, AC090617.10, MIR212, MIR132, HIC1, SGSM2, TSR1, ENSG00000289388, MNT, METTL16, CLUH, AC005696.1, EMC6, TAX1BP3, CAMKK1, P2RX1, PELP1,
PELP1-DT, RNF167, SLC25A11, PFN1, ENO3, MIR6864, MIR6865, KIF1C, INCA1, ZFP3, ZFP3-DT, ZNF232, ZNF232-AS1, SCIMP, MED31, C17orf100, XAF1, RNASEK-C17orf49, ENSG00000215067, RNASEK, BACC1, ACADVL, DLG4, DVL2, PHF23,
EIF5A, GPS2, KCTD11, PLSCR3, FGF11, AC113189.1, SENP3, EIF4A1, ENSG00000264772, SAT2, KDM6B, ENSG00000280046, RNF227, PER1, TMEM107, ENSG00000266824, BORCS6, AURKB, RANGRF, SLC25A35, NDEL1, MYH10, USP43, AC118755.2, DNAH9,
ZNF18, ENSG00000289910, ELAC2, PMP22, LOC124903931, ENSG00000279660, TRPV2, AC093484.2, SNHG29, ENSG00000277108, COPS3, NT5M, MED9, SREBF1, ENSG00000280198, ALKBH5, AC087164.1, SACK1G, B9D1, AC124066.1, SPECC1, TMEM11, TMEM11-DT, LINC02693, WSB1,
MIR4522, SYPL1P2, TMEM97, TNFAIP1, IFT20, POLDIP2, VMA12, ENSG00000258924, SARM1, AC002094.4, PIGS, SUPT6H, SDF2, RAB34, TLCD1, AC010761.5, ABHD15, AC104564.3, NSRP1, AC104984.2, hsa-mir-423, MIR423, MIR3184, CPD, CRLF3,
ADAP2, NF1, MIR4733HG, MIR4733, MIR193A, AC003101.2, RHOT1, LNCMB1, ZNF207, MIR632, PSMD11, CDK5R1, CCT6B, ZNF830, RFFL, RAD51D, NLE1, SLFN5, AC022916.1, ENSG00000289211, SLFN13, PEX12, CACNB1, MED1, CDK12,
IKZF3, IGFBP4, NT5C3B, NKIRAS2, DNAJC7, KAT2A, RAB5C, ENSG00000267261, ENSG00000267658, STAT3, HSD17B1-AS1, COASY, MLX, PSMC3IP, AC067852.5, AC100793.2, EZH1, CNTD1, COA3, BECN1, MIR6781, PTGES3L-AARSD1, RUNDC1, PTGES3L, NBR2,
ENSG00000279602, LINC00910, ENSG00000288909, DUSP3, LSM12, SLC25A39, LOC124904009, CCDC43, ENSG00000279879, GJC1, AC068234.3, SP2, ENSG00000264920, CBX1, SKAP1, HOXB9, IGF2BP1, AC091133.3, SPOP, DLX4, XYLT2, MRPL27, EME1, LRRC59, ENSG00000253102,
RSAD1, MYCBPAP, AC021491.1, SPATA20, SPAG9, NME2, MBTD1, UTP18, MMD, PCTP, TRIM25, AC015912.3, CUEDC1, AC015813.4, VEZF1, ENSG00000280233, MIR142HG, MIR142, MIR4736, TSPOAP1-AS1, SUPT4H1, MTMR4, LOC124904154, PRR11, SKA2,
CLTC, AC091271.1, APPBP2, ENSG00000259349, LINC02875, TLK2, TACO1, TCAM1P, ERN1, ENSG00000289957, PECAM1, POLG2, SMURF2, GNA13, CEP112, NOL11, AMZ2, AC005332.4, ENSG00000290793, AC005332.1, SLC16A6, ARSG, ABCA5, COG1, RPL38,
GPRC5C, CD300C, MRPL58, SLC16A5, NT5C, ENSG00000279035, JPT1, NUP85, MRPS7, GGA3, MIF4GD, MIF4GD-DT, TMEM94, CASKIN2, AC087289.5, TRIM47, TRIM65, AC087289.2, FBF1, SRP68, RNF157, UBALD2, AANAT, UBE2O, SNORD1C,
ST6GALNAC2, MXRA7, AC005837.4, JMJD6, METTL23, SEPTIN9, TMC6, ENSG00000267676, ENSG00000267737, SOCS3, SOCS3-DT, PGS1, ENGASE, CBX2, BAIAP2, TMEM105, RENO1, BAHCC1, AC110285.4, CCDC137, OXLD1, HGS, ARL16, SLC25A10, ANAPC11,
ALYREF, MAFG, MILIP, AC145207.7, GPS1, RFNG, DUS1L, CCDC57, CSNK1D, ENSG00000287737, SECTM1, WDR45B, ENSG00000279613, FN3KRP, ENSG00000263063, YES1, AP000894.4, MYL12A, AP005329.3, LINC00667, ENSG00000264575, AP001496.2, ZBTB14, EPB41L3, TWSG1,
TWSG1-DT, AP001033.3, RALBP1, ENSG00000263627, VAPA, ENSG00000280302, ENSG00000289550, TUBB6, PRELID3A, CEP192, ENSG00000266969, LDLRAD4, SS18, DSG2, AC021549.1, B4GALT6, AC017100.1, ZNF397, INO80C, ENSG00000267140, ENSG00000289891, GALNT1, RMP24, ENSG00000278986, RPRD1A,
PIK3C3, ARK2N, PIAS2, KATNAL2, IER3IP1, ENSG00000267228, DYM, SMAD4, ENSG00000289868, TXNL1, FECH, ATP8B1-AS1, MALT1, MALT1-AS1, TNFRSF11A, ENSG00000288828, CNDP2, AC015819.2, TSHZ1, ZNF516, ZNF516-DT, MBP, NFATC1, SLC66A2, HSBP1L1,
TXNL4A, RBFA, AC090360.1, PLPP2, MIER2, ENSG00000266933, BSG, POLRMT, PTBP1, MED16, RNU6-9, TMEM259, RNU6-2, ARHGAP45, POLR2E, CIRBP, CIRBP-AS1, UQCR11, ENSG00000267059, REXO1, KLF16, IZUMO4, MOB3A, MIR6789, SGTA,
THOP1, GNA11, GNA15-DT, S1PR4, ENSG00000289471, NCLN, NFIC, FZR1, HMG20B, CACTIN, EEF2, PIAS4, SIRT6, ANKRD24, MPND, CHAF1A, UBXN6, HDGFL2, AC011498.1, DPP9, UHRF1, LOC105372253, SAFB2, SAFB, HSD11B1L,
MICOS13, ENSG00000289543, VMAC, ENSG00000267314, ENSG00000284490, DENND1C, TNFSF9, CD70, TRIP10, GPR108, MIR6791, INSR, ARHGEF18, TRAPPC5, LRRC8E, CTXN1, ENSG00000269139, CERS4, ENSG00000167774, RPS28, NDUFA7, ZNF558, MBD3L1, AC008734.2, ZNF317,
ZNF559, ZNF559-ZNF177, ZNF121, FBXL12, UBL5, EIF3G, MIR4322, S1PR2, RAVER1, AC114271.1, ATG4D, QTRT1, DNM2, MIR638, MIR4748, TMED1, C19orf38, CARM1, YIPF2, TIMM29, LDLR, PLPPR2, ZNF653, ENSG00000267477, ECSIT,
ZNF833P, ZNF20, ZNF791, ZNF490, MAN2B1, WDR83, WDR83OS, ENSG00000269590, MIR5684, JUNB, GCDH, NFIX, LYL1, STX10, IER2, AC011446.3, ENSG00000267598, YJU2B, ENSG00000267582, ENSG00000267519, BRME1, CC2D1A, DDX39A, PKN1, ADGRE3,
ZNF333, SYDE1, HACL2, AKAP8L, MIR1470, RASAL3, ENSG00000279198, ENSG00000269243, EPS15L1, ENSG00000289330, SLC35E1, LOC105372295, TMEM38A, ANKLE1, MRPL34, DDA1, ANO8, GTPBP3, BST2, BISPR, SLC27A1, NIBAN3, JAK3, RPL18A, SLC5A5,
ENSG00000273654, PIK3R2, ENSG00000268173, ELL, UBA52, CRTC1, HOMER3, ENSG00000064489, RFXANK, ENSG00000213999, BORCS8, GATAD2A, ATP13A1, ZNF253, ZNF254, AC092279.1, CCNE1, ZNF536, AC005597.1, CEP89, FAAP24, AC008738.1, ENSG00000289378, CEBPA, CEBPA-DT,
ZNF599, FXYD5, ENSG00000288942, COX6B1, IGFLR1, HSPB6, PROSER3, SDHAF1, ZNF382, ZNF461, ZNF829, ZNF568, ZNF875, ZFP30, SPINT2, ENSG00000267375, RINL, SIRT2, NFKBIB, FBXO17, AC011455.6, LRFN1, ENSG00000290031, SAMD4B, AC011445.2,
PAF1, MED29, MIR4530, SUPT5H, DYRK1B, PSMC4, SERTAD3, SERTAD3-AS1, NUMBL, RAB4B, ENSG00000171570, CCDC97, LOC105372401, B9D2, TMEM91, ARHGEF1, DEDD2, ZNF526, CIC, LINC03078, XRCC1, PINLYP, L34079.3, ZNF428, BCL3,
NECTIN2, CLPTM1, RELB, ZNF296, GEMIN7, MARK4, FOSB, SIX5, DMWD, CCDC8, CALM3, PPP5D1P, SAE1, BBC3, CCDC9, AC008532.1, LIG1, ZSWIM9, AC011466.1, ZNF114, ENSG00000268186, ODAD1, EMP3, GRIN2D, PPP1R15A,
GYS1, RUVBL2, PPFIA3, PIH1D1, ALDH16A1, RPS11, FCGRT, RRAS, BCL2L12, IRF3, MYH14, KCNC3, ENSG00000142539, CLEC11A, C19orf48P, CTU1, ETFB, SIGLEC10, ZNF649, ZNF350, ZNF614, ZNF616, ZNF528, ZNF528-AS1, HSPBP1,
KMT5C, AC020922.4, IL11, TMEM238, ISOC2, ZNF581, ZNF580, U2AF2, ZSCAN5A, ZSCAN5A-AS1, ENSG00000266907, ZNF471, ZFP28, ZFP28-DT, ZNF71, ZIM2-AS1, ZNF264, ZNF805, ZNF772, ENSG00000268163, ENSG00000268266, ZNF550, ZIK1, ZNF551, ENSG00000269026,
ZNF671, ZNF256, ZNF274, ZNF8-ERVK3-1, ZNF8-DT, ZNF8, ZSCAN22, LOC105372480, ZNF837, TRIM28, CHMP2A, PXDN, ENSG00000236008, ASAP2, ITGB1BP1, CPSF3, TAF1B, HPCAL1, LOC101929691, SNORA80B, FLJ33534, CIMIP5, SLC66A3, WDR35, WDR35-DT,
RHOB, ENSG00000290108, LDAH, TDRD15, SF3B6, LINC01381, DNMT3A, DTNB, GAREM2, SELENOI, DRC1, MAPRE3, TMEM214, AGBL5, SLC5A6, ATRAID, PPM1G, ZNF512, ENSG00000259080, MRPL33, PPP1CB, LOC100505774, CLIP4, LBH, LCLAT1,
GALNT14, MEMO1, TTC27, FEZ2, RMDN2, PKDCC, EML4, MTA3, HAAO, ENSG00000288886, AC010883.3, ZFP36L2, LINC01126, DYNC2LI1, LRPPRC, ENSG00000288707, ENSG00000278957, AC093702.1, CRIPT, PIGF, STON1-GTF2A1L, STON1, ERLEC1, ENSG00000115239, RTN4,
RPS27A, CLHC1, CFAP36, BCL11A, REL, REL-DT, LGALSL, ENSG00000223935, ENSG00000288986, SLC1A4, CEP68, LINC02245, ACTR2, ENSG00000273763, PPP3R1, AC017083.1, PPP3R1-AS1, CNRIP1, APLF, FBXO48, NFU1, AAK1, GMCL1, ADD2, VAX2,
ENSG00000277764, NAGK, AC007881.3, MCEE, MPHOSPH10, DYSF, ENSG00000289327, EMX1, SMYD5, FBXO41, TET3, AC073046.1, ENSG00000257800, RTKN, WBP1, MRPL53, TTC31, CCDC142, LBX2, LBX2-AS1, AUP1, HTRA2, DOK1, LOXL3, SEMA4F,
LOC102724497, SUCLG1, ENSG00000289076, TMSB10, ENSG00000290085, CAPG, RNF181, ENSG00000288858, IMMT, AC009309.1, KDM3A, RNU2-63P, LOC105374852, IGKC, MRPS5, ZNF892, ENSG00000289370, FAHD2A, LINC03052, ENSG00000291126, DUSP2, AC012307.1, STARD7, ENSG00000204685, KANSL3,
CNNM3, ENSG00000289135, COX5B, ZAP70, AFF3, AC092667.1, RNF149, RFX8, MAP4K4, ENSG00000235319, TSLIG2, ENSG00000272994, NCK2, UXS1, SEPTIN10, SOWAHC, NPHP1, BUB1, LOC105373554, MERTK, POLR1B, CKAP2L, IL1RN, PAX8, ACTR3,
ACTR3-AS1, AC110769.2, PTPN4, TSN, ENSG00000286481, BIN1, CYP27C1, AC068282.2, DARS1, DARS1-AS1, SPOPL, ENSG00000228043, QTMAN, ENSG00000232606, ENSG00000287115, AC105402.4, RBM43, NR4A2, TANC1, BAZ2B-AS1, CD302, AC009961.4, LY75, LY75-CD302, IFIH1,
GCA, FIGN, STK39, DLX1, PDK1, ENSG00000225205, CDCA7, LOC100289479, CHN1, LNPK, ENSG00000237380, LINC01116, LINC01117, PLEKHA3, SESTD1, CWC22, UBE2E3, ENSG00000236153, ITGA4, DNAJC10, NCKAP1, ZC3H15, WDR75, ENSG00000288866, ASNSD1,
ASDURF, ENSG00000286165, INPP1, SLC39A10, DNAH7, COQ10B, FTCDNL1, C2orf69, LOC101927687, SPATS2L, CLK1, CASP8, SUMO1, BMPR2, AC064836.3, ZDBF2, PIKFYVE, SPAG16, ENSG00000196096, BARD1, SNHG31, CATIP-AS1, ENSG00000288819, TTLL4, LOC124906119,
RETREG2, ABCB6, STK16, GLB1L, MIR153-1, CHPF, TMEM198, SLC4A3, PAX3, CCDC140, RNF228, CT75, WDFY1, ENSG00000286239, DOCK10, SLC19A3, SLC16A14, CAB39, LINC00471, ENSG00000289018, ENSG00000277986, COPS7B, INPP5D, ATG16L1, DGKD,
AC013726.1, HJURP, LRRFIP1, UBE2F, UBE2F-SCLY, KLHL30, ERFE, LINC02610, AC012485.1, HES6, PER2, IFT54, ASB1, AC016999.1, TWIST2, RNPEPL1, CAPN10, CAPN10-DT, GPR35, D2HGDH, AC114730.1, NRSN2, NRSN2-AS1, TBC1D20, SRXN1,
FKBP1A, ENSG00000274322, MIR6869, NSFL1C, SIRPA, AL117335.1, ENSG00000226644, ENSG00000286022, AL121899.4, ENSG00000274949, RNF24, SMOX, SLC23A2, CDS2, PCNA, TMX4, ENSG00000229766, AL354824.1, MKKS, JAG1, BFSP1, DSTN, DZANK1, POLR3F, LINC00237,
NKX2-4, LOC105372558, ENSG00000234832, GZF1, PYGB, GINS1, HM13-AS1, TPX2, ENSG00000289492, POFUT1, PLAGL2, MAPRE1, CDK5RAP1, ENSG00000288878, RALY, RALY-AS1, DYNLRB1, MAP1LC3A, ENSG00000235214, EIF6, SPAG4, ROMO1, NFS1, PHF20, NORAD,
AL035420.3, AAR2, DLGAP4, TGIF2, DLGAP4-AS1, TGIF2-RAB5IF, BLCAP, AL109614.1, RALGAPB, IFT52, Z98752.4, MYBL2, PKIG, YWHAB, AL008725.1, TOMM34, SDC4, SYS1, SYS1-DBNDD2, TNNC2, SNX21, ACOT8, ZSWIM3, PLTP, PCIF1,
AL162458.1, SLC35H1, LOC124904917, ELMO2, ZNF334, SLC2A10, LOC100131496, ARFGEF2, RNF114, UBE2V1, PEDS1-UBE2V1, PEDS1, CEBPB, CEBPB-AS1, LINC01271, RIPOR3, PARD6B, ADNP, ADNP-AS1, NFATC2, ATP9A, MIMS2, AURKA, CSTF1, NELFCD,
ENSG00000285091, ATP5F1E, ENSG00000289837, PPP1R3D, FAM217B, LOC105372703, LSM14B, ENSG00000289236, ADRM1, ENSG00000273812, ENSG00000289634, SLCO4A1, AL357033.1, YTHDF1, GMEB2, MHENCR, STMN3, DNAJC5, ZNF512B, NRIP1, MIR155HG, HUNK, OLIG1, AP000282.1, IFNAR2,
IFNAR2-IL10RB, IFNAR1, ENSG00000289238, DONSON, ENSG00000237945, SLC5A3, MRPS6, ENSG00000272657, CLIC6, SIM2, AP000697.1, AP001432.1, VPS26C, AP001412.1, AP001437.1, AP001437.2, AF129408.1, B3GALT5, B3GALT5-AS1, MX1, RIPK4, ENSG00000289513, AP001053.1, CSTB, TRPM2,
SLC19A1, ENSG00000288885, LOC101928796, COL6A1, DIP2A, ENSG00000289421, BCL2L13, ATP6V1E1, DGCR2, AC004471.1, ENSG00000260924, ENSG00000289481, UFD1, CDC45, SEPTIN5, SEPT5-GP1BB, ZDHHC8, DGCR6L, AC007663.3, SCARF2, ENSG00000284130, YDJC, SDF2L1, MAPK1, PPM1F,
ENSG00000224086, IGLVV-66, RSPH14, RAB36, SPECC1L, ENSG00000215464, SPECC1L-ADORA2A, LRRC75B, ASPHD2, HPS4, SRRD, TFIP11, TFIP11-DT, CRYBB1, XBP1, Z93930.2, ZNRF3, AP1B1, ENSG00000290778, OSM, RNF215, SMTN, PISD, PRR14L, DEPDC5,
FBXO7, MCM5, RBFOX2, Z82215.1, EIF3D, AL022313.4, CDC42EP1, POLR2F-AS1, MAFF, DMC1, JOSD1, NPTXR, CBX6, CBX7, LOC124905119, TNRC6B, ENSG00000261202, ADSL, ENSG00000284431, RBX1, EP300, MIR1281, RANGAP1, TEF, TOB2,
ENSG00000289841, POLR3H, PMM1, SNU13, C22orf46P, SREBF2, CENPM, WBP2NL, NAGA, Z99716.2, PHETA2, TCF20, ENSG00000182057, TTLL1, TSPO, PARVG, SMC1B, RIBC2, LOC730668, ENSG00000289160, ENSG00000182257, ENSG00000241990, ENSG00000197182, CDPF1, ENSG00000289858,
TTC38, GTSE1, GTSE1-DT, ALG12, CRELD2, BX539320.1, PIM3, MIR6821, TUBGCP6, ENSG00000288871, MAPK12, PPP6R2, SCO2, TYMP, CIMAP1B, KLHDC7B-DT, ENSG00000289947, CRBN, SETMAR, ENSG00000144455, ARL8B, RAD18, JAGN1, EMC3, ENSG00000291224,
VGLL4, RAF1, ENSG00000290072, CAND2, IQSEC1, ANKRD28, TBC1D5, LOC105376975, RAB5A, EFHB, NKIRAS1, CMC1, TGFBR2, STT3B, ENSG00000288926, CMTM7, CMTM6, CNOT10, FBXL2, LOC124909362, PDCD6IP, PDCD6IP-DT, TRANK1, GOLGA4, GOLGA4-AS1,
DLEC1, WDR48, SCN11A, CX3CR1, EIF1B, ENTPD3-AS1, ZNF619, CCDC13, POMGNT2, TCAIM, AC104187.1, ZNF852, ZKSCAN7, ENSG00000186448, ENSG00000233509, ZNF502, ZNF501, LZTFL1, AC099782.2, FYCO1, ENSG00000288717, ELP6, NME6, ENSG00000289043, TREX1,
SHISA5, COL7A1, SLC26A6, CELSR3, ENSG00000228350, P4HTM, LOC124909376, CCDC71, C3orf62, NICN1, ENSG00000283189, DAG1, IP6K1, TRAIP, MST1R, AC105935.1, GNAI2, LINC03143, HYAL2, TUSC2, ENSG00000235058, NPRL2, CYB561D2, ENSG00000272104, AC096920.1,
MANF, ENSG00000288988, DCAF1, TEX264, LOC124906237, PARP3, RRP9, ACY1, ENSG00000285685, POC1A, TWF2-DT, TWF2, PPM1M, GLYCTK, UQCC5, GLT8D1, SPCS1, ACTR8, ARHGEF3, APPL1, HESX1, ARF4, ENSG00000272146, FAM3D, SCAANT1,
PRICKLE2-AS3, MAGI1-IT1, SUCLG2, SUCLG2-DT, EOGT, ENSG00000244513, SAMMSON, GPR27, ENSG00000285708, PPP4R2, PROS1, ARL13B, ARL6, CRYBG3, ENSG00000282527, AC026100.1, ENSG00000184220, TBC1D23, AC129803.1, TMEM45A, TFG, TRMT10C, NXPE3, ALCAM, CD47,
CIP2A, DZIP3, ABHD10, C3orf52, ZBTB20, AC026341.1, ENSG00000288896, AC092468.1, ARHGAP31-AS1, POGLUT1, TIMMDC1, ENSG00000272662, LRRC58, BTNL12P, POLQ, HCLS1, PARP9, DTX3L, ITGB5, OSBPL11, SEC61A1, EEFSEC, RUVBL1, GATA2, RAB7A,
CFAP92, COPG1, RPL32P3, MBD4, IFT122, ATP2C1, ASTE1, NEK11, NUDT16L2P, CDV3, AMOTL2, PPP2R3A, PCCB, SLC35G2, NCK1, NCK1-DT, DZIP1L, MRAS, CEP70, PIK3CB, PXYLP1, ZBTB38, ATP1B3, TRPC1, AC072028.1,
DIPK2A, PLOD2, LINC01998, EIF2A, ENSG00000244265, ENSG00000289885, LINC02029, AC092944.1, MLF1, MLF1-DT, RARRES1, LOC100287290, MFSD1, AC080013.5, IQCJ-SCHIP1, IFT80, SMC4, TRIM59, TRIM59-IFT80, ARL14, WDR49, LRRC34, LRRIQ4, PRKCI, SKIL,
EIF5A2, AC061708.1, PLD1, FNDC3B, ECT2, PIK3CA, PIK3CA-DT, FXR1, DNAJC19, SOX2-OT, KLHL6, YEATS2, MAP6D1, PARL, RPSAP31, ENSG00000283765, AP2M1, ALG3, EEF1AKMT4, EEF1AKMT4-ECE2, C3orf70, EHHADH, MIR5588, SENP2, IGF2BP2,
ETV5, EIF4A2, SNORD2, AC112907.3, UTS2B, LINC02026, FAM43A, XXYLT1, ACAP2, TNK2, AC124944.3, PCYT1A, NAA50P2, NRROS, ENSG00000288990, PIGZ, MELTF, FYTTD1, RUBCN, LRCH3, DRC9, RPL35A, LMLN, SLC49A3, FGFRL1,
AC147067.1, ASPNAT, TNIP2, SLC75A1, ENSG00000249673, MSX1, MRFAP1, MRFAP1L2, LINC02482, KIAA0232, AC097382.3, HTRA3, SLC2A9, WDR1, RNA5SP155, ENSG00000289865, ENSG00000246095, ZBED11, ENSG00000288606, TAPT1, TAPT1-AS1, MED28, MED28-DT, ENSG00000248444, SMIM20,
TBC1D19, ARAP2, ARAP2-AS1, RELL1, UGDH, UGDH-AS1, UBE2K, RBM47, UCHL1, UCHL1-DT, SLC30A9, GNPDA2, NFXL1, NIPAL1, CNGA1, OCIAD2, SNORA26, DANCR, LOC107986281, MIR4449, ENSG00000287534, SRD5A3, ENSG00000288695, TMEM165, SRD5A3-AS1,
HOPX, IGFBP7, IGFBP7-AS1, AC111197.1, MOB1B, MOB1B-AS1, DCK, COX18, ANKRD17, ANKRD17-DT, NUP54, ENSG00000286074, SCARB2, FAM47E, STBD1, ENSG00000289515, SEPTIN11, ENSG00000289586, RASGEF1B, SCD5, SEC31A, ABRAXAS1, PKD2, AC131944.1, ENSG00000289034,
MTTP, TRMT10A, LAMTOR3, DNAJB14, BANK1, SLC39A8, SLC9B1, CENPE, TBCK, AIMP1, SGMS2, CYP2U1, ENSG00000288913, ZGRF1, LARP7, CAMK2D, TRAM1L1, PRSS12, PRDM5, ANXA5, BBS12, ENSG00000224786, ANKRD50, PABPC4L, ELF2,
ENSG00000288785, RAB33B, RAB33B-AS1, USP38, USP38-DT, OTUD4, FBXW7, MIR4453HG, MIR4453, MND1, MAP9, GUCY1A1, PPID, RAPGEF2, TMA16, TMEM192, KLHL2, GALNT7, GALNT7-DT, SAP30, SAP30-DT, SPCS3, SPCS3-AS1, ENSG00000289149, NEIL3,
ENSG00000177822, AC108142.1, ING2, ING2-DT, TRAPPC11, RWDD4, ACSL1, ENSG00000286256, SLC25A4, LINC02434, AHRR, EXOC3, ENSG00000221990, AC122719.3, LPCAT1, ENSG00000188002, SDHAP3, NDUFS6, IRX2, ENSG00000186493, IRX1, ICE1, ICE1-DT, LINC02236, CFAP90,
MTRR, FASTKD3, LINC02226, MIR4458HG, AC091965.1, LOC100419318, DAP, DAP-DT, DNAH5, TRIO, OTULIN, OTULIN-DT, ANKH, ENSG00000272057, C5orf22, DROSHA, GOLPH3, ENSG00000272086, SUB1, RAD1, BRIX1, DNAJC21, OSMR, ENSG00000249740, FYB1,
PRKAA1, ENSG00000288911, CCL28, MRPS30, MRPS30-DT, DEPDC1B, ENSG00000287434, ENSG00000288936, RNF180, ENSG00000248884, CENPH, ENSG00000280187, MRPS27, FCHO2, NSA2, GFM2, ANKRD31, HMGCR, AC008897.2, F2RL1, ENSG00000289924, AGGF1, ENSG00000285000, ZBED3, ZBED3-AS1,
PDE8B, WDR41, AP3B1, LHFPL2, DMGDH, BHMT2, JMY, HOMER1, MTX3, MSH3, DHFR, SSBP2, XRCC4, TMEM167A, COX7C, MEF2C-AS1, CETN3, CETN3-AS1, ARRDC3-AS1, NR2F1-AS1, MIR2277, ENSG00000287180, ARB2A, ARB2A-DT, AC025766.1,
ELL2, AC104123.1, PAM, MAN2A1, ENSG00000271849, SLC25A46, NREP, SRP19, YTHDC2, PGGT1B, AC008494.3, CCDC112, TICAM2, ENSG00000249249, CDO1, DTWD2, HSD17B4, SRFBP1, SNX2, LMNB1, LMNB1-DT, AC011416.3, PRRC1, RAPGEF6, P4HA2,
PDLIM4, SLC22A4, IRF1, ZCCHC10, ENSG00000287054, C5orf15, CDKL3, UBE2B, ENSG00000273345, SEC24A, SAR1B, DDX46, PITX1, AC008406.3, PKD2L2, ENSG00000250159, CDC23, ENSG00000289267, CTNNA1, CTNNA1-AS1, PAIP2, STING1, ENSG00000250692, APBB3, SLC35A4,
MIR6831, TMCO6, RELL2, HDAC3, GNPDA1, LINC01844, NR3C1, RBM27, RBM27-POU4F3, DPYSL3, ARHGEF37, CSF1R, TCOF1, ENSG00000254333, RBM22, SAP30L, SAP30L-AS1, CNOT8, FAXDC2, GEMIN5, HAVCR2, MED7, UBLCP1, ENSG00000288764, IL12B,
ENSG00000249738, DOCK2, TLX3, ENSG00000275038, ENSG00000289170, CREBRF, NKX2-5, ENSG00000251670, MIR4634, SFXN1, CLTB, CDHR2, RAB24, PRELID1, MXD3, LMAN2, PRR7, ENSG00000246334, FAM193B, ENSG00000272459, RMND5B, HNRNPAB, ENSG00000289390, ZNF354A, ZNF354B,
ZNF879, HMGB3P22, MAML1, MRNIP, MRNIP-DT, SCGB3A1, LINC01962, ENSG00000250222, AC008443.4, DUSP22, ENSG00000287265, EXOC2, ENSG00000271727, AL357054.4, FOXC1, LINC01600, LINC02521, SERPINB6, NQO2, NQO2-AS1, TUBB2A, PXDC1, ENSG00000270504, RPP40, LYRM4-AS1,
FARS2, LYRM4, NRN1, ENSG00000219993, DSP-AS1, TFAP2A-AS2, SMIM13, ENSG00000234261, JARID2, ENSG00000271888, RBM24, FAM8A1, ENSG00000286885, KIF13A, LINC02828, H1-2, H2BC5, ENSG00000289117, ENSG00000291338, ENSG00000216331, H2AC7, H2BC7, ENSG00000282988, H4C5, H2AC9P,
HCG11, HMGN4, LINC00240, ENSG00000287966, ZNF391, ZSCAN31, ENSG00000286819, Z98745.2, ITPR3, SMIM29, SMIM29-AS1, ILRUN, ILRUN-AS1, DEF6, FANCE, SRPK1, SLC26A8, MTCH1, TBC1D22B, TMEM217, TMEM217B, CMTR1, MDGA1, BTBD9, BYSL,
MED20, ENSG00000288721, KLHDC3, MEA1, CUL7, ZNF318, ENSG00000287055, ABCC10, POLR1C, LRRC73, VEGFA, AL136131.3, TMEM63B, MRPL14, SLC29A1, CDC5L, CD2AP, ENSG00000270761, CENPQ, MMUT, MCM3, EFHC1, TMEM14A, GSTA4, RN7SK,
CILK1, FBXO9, LOC128031835, ELOVL5, DST, BEND6, PTP4A1, AL135905.1, LOC128125822, LMBRD1, SMAP1, OGFRL1, KCNQ5, ENSG00000285844, CD109, CD109-AS1, IRAK1BP1, LCA5, AL391840.3, ELOVL4, LOC124901351, DOP1A, PGM3, RWDD2A, SNORD50B,
ENSG00000213204, CFAP206, SLC35A1, SRSF12, MAP3K7, MANEA, MANEA-DT, MMS22L, MIR2113HG, SIM1, ASCC3, ENSG00000260000, PREP, ENSG00000286084, MTRES1, OSTM1, AFG1L, ARMC2, ZBTB24, ZBTB24-DT, SLC22A16, REV3L, TRAF3IP2-AS1, NT5DC1, LOC124901385,
GOPC, SMPDL3A, HINT3, ECHDC1, L3MBTL3, ENSG00000286646, PEX7, IL20RA, TNFAIP3, ENSG00000237499, ENSG00000215878, HIVEP2, ENSG00000232618, AIG1, FUCA2, ENSG00000236591, ULBP1, CCDC170, SYNE1-AS1, CNKSR3, LOC101928868, ENSG00000288520, TMEM242, ENSG00000271040, ZDHHC14,
AL117344.2, DYNLT1, EZR-AS1, LINC02901, MAP3K4, MAP3K4-AS1, PACRG, PRKN, QKI, ENSG00000270419, ENSG00000226445, AL603783.1, LOC102724511, LOC105378153, TBP, ENSG00000249852, AC073957.1, CHLSN, MIR4655, GNA12, CARD11, RBAK, RBAK-RBAKDN, ENSG00000188365, AC093620.1,
AC092171.4, FSCN1, RNF216, AIMP2, PMS2, USP42, KDELR2, DAGLB, ZNF316, HDAC9, POLR1F, ITGB8, ITGB8-AS1, SP4, ENSG00000290069, DNAH11, IGF2BP3, ENSG00000289109, RPS2P32, CCDC126, GSDME, CYCS, ENSG00000288962, HNRNPA2B1, SNX10-AS1,
HOXA1, HOTAIRM1, ENSG00000276528, ENSG00000276771, HOXA4, HOXA3, HOXA10-AS, MIR196B, HOXA10, HOXA11, HOXA11-AS, ENSG00000273961, HOXA13, HIBADH, TAX1BP1, TAX1BP1-AS1, SCRN1, MTURN, LOC105375216, NOD1, GARS1, ENSG00000196295, MINDY4, PDE1C, LSM5,
FKBP9, BBS9, RP9, MATCAP2, ANLN, EPDR1, STARD3NL, YAE1-DT, YAE1, RALA, AC004837.4, ENSG00000188185, C7orf25, PSMA2, MRPL32, ENSG00000256646, COA1, MRPS24, UBE2D4, DBNL, ENSG00000288746, DDX56, ZMIZ2, H2AZ2, H2AZ2-DT,
SNHG15, SNORA9, CCM2, C7orf57, UPP1, FIGNL1, ENSG00000290114, GRB10, LINC01446, SEC61G, SEC61G-DT, LANCL2, MRPS17, CCT6A, PSPH, ZNF736, ZNF107, ZNF138, ENSG00000282381, CRCP, ENSG00000290090, KCTD7, ENSG00000284461, RABGEF1, AC027644.3,
TMEM248, ENSG00000291153, PMS2P4, AUTS2, CT66, POM121, AC211476.2, FZD9, BCL7B, TBL2, STX1A, ENSG00000225969, METTL27, ELN-AS1, GTF2IRD1, STYXL1, MDH2, HSPB1, YWHAG, RSBN1L, MAGI2, MAGI2-AS3, CROT, TP53TG1, ENSG00000273623,
ENSG00000276185, AC003991.1, SRI, CFAP69, ENSG00000289836, MTERF1, LOC112267986, LRRD1, FAM133B, CDK6-AS1, PPP1R9A, BAIAP2L1, SMURF1, ARPC1A, ENSG00000284292, LOC105375421, PDAP1, BUD31, ZNF789, ZKSCAN5, ZNF655, ENSG00000272647, LOC105375423, COPS6, TAF6,
CNPY4, MBLAC1, AC073842.2, LAMTOR4, ENSG00000288976, TSC22D4, ENSG00000289760, AGFG2, LRCH4, FBXO24, TRIP6, MIR6875, SRRT, MUC12-AS1, SERPINE1, IFT22, CUX1, SH2B2, PRKRIP1, PMPCB, PSMC2, ENSG00000235354, ENSG00000228393, KMT2E, ENSG00000239569,
SRPK2, PUS7, NAMPT, NAMPT-AS1, AC005050.3, PRKAR2B, HBP1, DUS4L, COG5, DUS4L-BCAP29, DLD, IMMP2L, DOCK4, ZNF277, IFRD1, LOC128031837, ENSG00000288640, SAMTOR, GPR85, FOXP2, MDFIC, CAV1, CAPZA2, ENSG00000004866, ENSG00000275359,
ENSG00000277583, ST7-OT4, ST7-AS1, ENSG00000273596, ENSG00000288635, LSM8, AASS, ENSG00000234418, WASL, WASL-DT, GCC1, ARF5, SND1, ENSG00000240790, RBM28, RNU7-27P, IMPDH1, ENSG00000242588, ENSG00000273270, CALU, IRF5, TNPO3, TPI1P2, SMO, AHCYL2,
SMKR1, LOC105375501, ENSG00000290319, UBE2H, ENSG00000244036, KLHDC10, COPG2, AC234644.2, LINC-PINT, LOC101928782, CHCHD3, RNU6-92P, SLC35B4, CYREN, AC083862.3, NUP205, MTPN, TRIM24, KIAA1549, ZC3HAV1, LUC7L2, FMC1, FMC1-LUC7L2, AC083880.1, TBXAS1,
HIPK2, PARP12, SLC37A3, DENND2A, ENSG00000285904, ADCK2, BRAF, ZYX, FAM131B-AS2, MIR6892, EZH2, PDIA4, ZNF425, RN7SL521P, AC073314.1, ZNF777, ZNF767P, KRABD3, ZNF862, ATP6V0E2, ATP6V0E2-AS1, ACTR3C, LRRC61, ENSG00000188707, ZNF775,
LOC728743, ABCB8, CDK5, SLC4A2, FASTK, ABCF2, ABCF2-H2BK1, CHPF2, SMARCD3, AC005486.1, NUB1, RHEB, LINC01003, XRCC2, PAXIP1, PAXIP1-DT, LMBR1, NOM1, DNAJB6, ESYT2, DYNC2I1, TDRP, AGPAT5, ENSG00000249898, GS1-24F4.2,
XKR5, PRAG1, PPP1R3B, MSRA, ENSG00000260093, AC034111.2, C8orf74, CTSB, LONRF1, TRMT9B, VPS37A, CNOT7, SH2D4A, LZTS1, DOK2, XPO7, REEP4, CCAR2, BIN3, EGR3, RHOBTB2, TNFRSF10B, TNFRSF10B-AS1, TNFRSF10A, TNFRSF10A-DT,
R3HCC1, ENTPD4, ENSG00000253390, PPP2R2A, PBK, LOC100130612, ELP3, ZNF395, EXTL3, EXTL3-AS1, LOC107986935, ZNF703, ADGRA2, EIF4EBP1, LETM2, PLEKHA2, ADAM3A, ENSG00000254067, ANK1, ENSG00000289514, KAT6A, RNF170, HOOK3, MIR4469, UBE2V2,
RB1CC1, ENSG00000288818, LYN, TOX-DT, TOX, CA8, AC022182.1, MIR124-2HG, CYP7B1, AC104232.3, ARMC1, DNAJC5B, ENSG00000245910, ARFGEF1, ARFGEF1-DT, NCOA2, TRAM1, LACTB2-AS1, EYA1, RPL7, HNF4G, PEX2, ENSG00000288756, HEY1, LINC01607,
MRPS28, FABP5, ENSG00000254027, WWP1, WWP1-AS1, CPNE3, RMDN1, OSGIN2, DECR1, TMEM67, RAD54B, TP53INP1, PLEKHF2, CPQ, POP1, ENSG00000253395, KLF10, LOC101927245, ENSG00000253669, LRP12, EMC2, DERL1, ZHX1, ATAD2, TMEM65,
RNF139, RNF139-DT, MTSS1, ZNF572, LOC124902026, EFR3A, PHF20L1, NDRG1, AC083843.2, ENSG00000289405, FAM135B, TRAPPC9, PTK2, LY6K, AC108002.1, ZNF696, RHPN1, RHPN1-AS1, PARP10, SPATC1, OPLAH, GPAA1, CYC1, HSF1, BOP1,
DGAT1, ADCK5, VPS28, RECQL4, LRRC14, C8orf82, ZNF517, ZNF16, DOCK8, DOCK8-AS1, KANK1, DMRT3, RFX3, ENSG00000232104, ENSG00000288963, AL137071.1, AK3, AL353151.2, BRD10, MIR4665, ENSG00000275130, AL353595.1, MPDZ, AL162386.2, NFIB,
ZDHHC21, SAXO1, RRAGA, DENND4C, KLHL9, PLAA, C9orf72, ACO1, CHMP5, BAG1, NFX1, UBE2R2-AS1, DCAF12, SPMIP6, RPP25L, ATOSB, CCDC107, RMRP, TPM2, MELK, ZBTB5, EXOSC3, ALDH1B1, RNA5SP283, LINC01410,
AL512625.3, PABIR1, PTAR1, CEMIP2, ENSG00000288865, C9orf40, ENSG00000203321, CARNMT1, VPS13A, VPS13A-AS1, GNAQ, PSAT1, KIF27, NAA35, ISCA1, LINC02872, CTSL, CDK20, SPIN1, LOC124902204, CKS2, SYK, ENSG00000289123, IARS1, PTPDC1,
MIRLET7A1HG, FBP1, ENSG00000158169, PTCH1, AL161729.1, ZNF367, AL133477.2, HABP4, CDC14B, PRXL2C, AL590705.1, ENSG00000254483, SUGT1P4-STRA6LP, TRIM14, ANKS6, SEC61B, ALG2, SMC2, NIPSNAP3B, FSD1L, KLF4, CTNNAL1, LPAR1, GNG10, SUSD1,
SNX30, SNX30-DT, FKBP15, SLC31A1, PRPF4, CDC26, WDR31, HDHD3, POLE3, C9orf43, AKNA, FBXW2, B3GALT9, PSMD5, PHF19, TRAF1, RAB14, GSN, STOM, LOC102723324, DAB2IP, ZBTB26, NEK6, PSMB7, NR6A1,
PPP6C, SLC2A8, NIBAN2, STXBP1, TTC16, PTRH1, ENG, ST6GALNAC6, ST6GALNAC6-1, DPM2, EEIG1, PTGES2, MIR199B, MIR3154, GOLGA2, SWI5, TRUB2, COQ4, URM1, ODF2, SET, TBC1D13, LRRC8A, KYAT1, NUP188,
DOLK, SH3GLB2, CRAT, PTPA, ENSG00000179082, LINC01503, AL353803.4, LOC124900275, C9orf78, USP20, ENSG00000288956, FNBP1, GPR107, ENSG00000289226, FAM78A, PLPP7, PRRC2B, UCK1, TTF1, SLC2A6, WDR5, ENSG00000273249, MIR4669, COL5A1, PPP1R26,
CAMSAP1, ENSG00000238058, UBAC1, PMPCA, ENTR1, NOTCH1, NALT1, MIR4674, AGPAT2, DIPK1B, CCDC183-AS1, PHPT1, ENSG00000288873, C8G, ABCA2, LINC02908, FUT7, NPDC1, SAPCD2, UAP1L1, TPRN, NELFB, EXD3, NOXA1, NSMF,
ARRDC1, ENSG00000283411, ARSD, PNPLA4, MSL3, CTPS2, RBBP7, BCLAF3, DDX53, SAT1, SAT1-DT, LOC127933115, DYNLT3, RPGR, ENSG00000288759, CDK16, ZNF41, ENSG00000196741, ARAF, ENSG00000289890, UXT, UXT-AS1, SUV39H1, HDAC6, TFE3,
CCDC22, ENSG00000230216, KANTR, AL591212.1, FAM120C, WNK3, KLF8, NONO, JPX, ENSG00000274430, ENSG00000276784, ATRX, TMSB15B, ENSG00000231728, ENSG00000288597, MID2, LONRF3, SLC25A43, RPL39, LOC107985694, ZBTB33, LAMP2, OCRL, ENSG00000235189, SLC25A14,
MBNL3, RTL8B, ATP11C, FMR1, FMR1-AS1, ENSG00000274086, VMA21, AF274853.1, NSDHL, CETN2, ABCD1, BCAP31, TMEM187, MIR3202-1, MIR3202-2, EMD, LAGE3, DKC1, MPP1, CMC4, BRCC3, MTCP1
